Organism: Homo sapiens
Source: miEAA, GO Annotations indirect mature

microRNAs (48):
- hsa-miR-1-3p
- hsa-miR-1250-3p
- hsa-miR-125b-5p
- hsa-miR-1297
- hsa-miR-134-5p
- hsa-miR-141-5p
- hsa-miR-148a-5p
- hsa-miR-153-5p
- hsa-miR-16-5p
- hsa-miR-197-3p
- hsa-miR-204-5p
- hsa-miR-211-5p
- hsa-miR-214-3p
- hsa-miR-22-5p
- hsa-miR-26a-5p
- hsa-miR-26b-5p
- hsa-miR-3118
- hsa-miR-3136-5p
- hsa-miR-3148
- hsa-miR-3167
- hsa-miR-324-5p
- hsa-miR-331-3p
- hsa-miR-335-3p
- hsa-miR-3978
- hsa-miR-4439
- hsa-miR-4465
- hsa-miR-4513
- hsa-miR-4755-5p
- hsa-miR-498-5p
- hsa-miR-5003-3p
- hsa-miR-5006-3p
- hsa-miR-502-5p
- hsa-miR-5584-3p
- hsa-miR-5692a
- hsa-miR-5696
- hsa-miR-579-3p
- hsa-miR-6124
- hsa-miR-623
- hsa-miR-627-3p
- hsa-miR-6513-3p
- hsa-miR-6516-3p
- hsa-miR-664b-3p
- hsa-miR-6832-3p
- hsa-miR-6855-3p
- hsa-miR-6857-3p
- hsa-miR-6875-3p
- hsa-miR-744-5p
- hsa-miR-876-5p

microRNA set: positive regulation of T cell mediated immune response to tumor cell (GO:0002842)
